GO term: hydrogen peroxide channel activity
Species: Homo sapiens
Database: Gene Ontology annotations
Description: Enables the energy-independent facilitated diffusion of H2O2 through a transmembrane aqueous pore or channel.
Identifier: GO:0140070
Parent terms: is a channel activity
Aspect: molecular function
Evidence codes: IDA direct assay; IEA electronic annotation; IMP mutant phenotype

Genes annotated directly (3):
- AQP9 (aquaporin 9): enables, IMP PMID:26837049; IEA
- AQP11 (aquaporin 11): enables, IDA PMID:31546170
- AQP1 (aquaporin 1 (Colton blood group)): enables, IDA PMID:33028705
